Cell type: Mononuclear blast cell, Blood, Acute Myeloid Leukemia
Species: Homo sapiens
Database: CellMarker 2.0
Papers: Single cell analysis of clonal architecture in acute myeloid leukaemia. Leukemia 2019 (PMID 30568172)
Tissue: Blood
Condition: Acute Myeloid Leukemia

Marker genes (1):
- CD33 (CD33 molecule): experiment (PMID 30568172)
